# Rab family mediated signaling pathway

Organism: Mus musculus
Source: Rat Genome Database Pathway Ontology annotations
Evidence codes: ISO sequence orthology; TAS traceable author statement

Rab family mediated signaling pathways are involved in the regulation of intracellular vesicle trafficking. More than 60 Rab members bind to specific effectors to regulate all aspects of vesicular trafficking - from formation and transport of vesicles, to tethering and fusion with target membranes. Of note is that cytoskeletal rearrangements such as actin remodeling, a process regulated by the Rho family, have a role to play in vesicular trafficking.

Genes annotated directly (28):
- Tbc1d1 (TBC1 domain family, member 1): ISO PMID:24598362
- Actr2 (actin related protein 2): ISO PMID:20739464
- Rab2a (RAB2A, member RAS oncogene family): ISO PMID:17629673; ISO PMID:18171431; ISO PMID:18570632
- Dennd1c (DENN domain containing 1C): ISO PMID:24598362
- Rab14 (RAB14, member RAS oncogene family): ISO PMID:17629673; ISO PMID:18171431; ISO PMID:18570632
- Rab5a (RAB5A, member RAS oncogene family): ISO PMID:17629673; ISO PMID:18171431
- Rab13 (RAB13, member RAS oncogene family): ISO PMID:24598362
- Rab10 (RAB10, member RAS oncogene family): TAS PMID:24598362; ISO PMID:17629673; ISO PMID:18171431; 1 more
- Cfl1 (cofilin 1, non-muscle): ISO PMID:20739464
- Rab4a (RAB4A, member RAS oncogene family): ISO PMID:17629673; ISO PMID:18171431; ISO PMID:18570632
- Rab8a (RAB8A, member RAS oncogene family): ISO PMID:17629673; ISO PMID:18171431; ISO PMID:18570632
- Dennd4c (DENN domain containing 4C): ISO PMID:24598362
- Limk1 (LIM domain kinase 1): ISO PMID:20739464
- Dennd4a (DENN domain containing 4A): ISO PMID:24598362
- Gdi2 (GDP dissociation inhibitor 2): ISO PMID:8188702
- Arpc4 (actin related protein 2/3 complex, subunit 4): ISO PMID:20739464
- Actr3 (ARP3 actin-related protein 3): ISO PMID:20739464
- Arpc5 (actin related protein 2/3 complex, subunit 5): ISO PMID:20739464
- Arpc3 (actin related protein 2/3 complex, subunit 3): ISO PMID:20739464
- Arpc2 (actin related protein 2/3 complex, subunit 2): ISO PMID:20739464
- Dennd4b (DENN domain containing 4B): ISO PMID:24598362
- Rab3ip (RAB3A interacting protein): ISO PMID:24598362
- Arpc1b (actin related protein 2/3 complex, subunit 1B): ISO PMID:20739464
- Rab8b (RAB8B, member RAS oncogene family): ISO PMID:18570632
- Tbc1d4 (TBC1 domain family, member 4): ISO PMID:17629673; ISO PMID:18171431; ISO PMID:18570632
- Arpc1a (actin related protein 2/3 complex, subunit 1A): ISO PMID:20739464
- Rab11a (RAB11A, member RAS oncogene family): ISO PMID:17629673; ISO PMID:18171431; ISO PMID:18570632
- Ssh1 (slingshot protein phosphatase 1): ISO PMID:20739464

Identifier: PW:0000159
Parent terms: is a Ras superfamily mediated signaling pathway
